microRNA set: NONHSAG036494
Species: Homo sapiens
Database: miEAA, NPInter mature

microRNAs (1):
hsa-miR-410-3p
